# congenital nongoitrous hypothyroidism 7

Organism: Homo sapiens
Source: Alliance of Genome Resources disease annotations
Evidence codes: IAGP association of genotype and phenotype

A congenital hypothyroidism characterized by normal-to-low T4 and normal-to-high thyrotropin levels, with reduced or absent pituitary responsiveness to thyrotropin-releasing hormone that has material basis in homozygous or compound heterozygous mutation in the TRHR gene on chromosome 8q23.1.

Associated genes (1):
- TRHR (thyrotropin releasing hormone receptor): implicated, IAGP

Identifier: DOID:0111836
Synonyms: central hypothyroidism due to TRH receptor deficiency; CHNG7; generalized thyrotropin-releasing hormone resistance; resistance to thyrotropin-releasing hormone syndrome; TRH resistance syndrome; TRHR-RELATED CONDITION
Parent terms: is a autosomal recessive disease; is a Congenital Nongoitrous Hypothyroidism
